Organism: Homo sapiens
Source: Enrichr library Rummagene signatures
Set type: gene sets mined from supplementary tables of open-access papers
Resource: https://rummagene.com/

Labelled down (101):
- PSG3 (pregnancy specific beta-1-glycoprotein 3)
- TM4SF1 (transmembrane 4 L six family member 1)
- SLC29A4 (solute carrier family 29 member 4)
- HROB (homologous recombination factor with OB-fold)
- ACTG2 (actin gamma 2, smooth muscle)
- ANGPTL4 (angiopoietin like 4)
- MT1X (metallothionein 1X)
- COL1A1 (collagen type I alpha 1 chain)
- DPYSL3 (dihydropyrimidinase like 3)
- GDPD3 (glycerophosphodiester phosphodiesterase domain containing 3)
- ASPM (assembly factor for spindle microtubules)
- PSG8 (pregnancy specific beta-1-glycoprotein 8)
- ATP6V1B1 (ATPase H+ transporting V1 subunit B1)
- TEAD2 (TEA domain transcription factor 2)
- CTHRC1 (collagen triple helix repeat containing 1)
- SLC2A3 (solute carrier family 2 member 3)
- TAGLN (transgelin)
- TPX2 (TPX2 microtubule nucleation factor)
- IMPA2 (inositol monophosphatase 2)
- PSG6 (pregnancy specific beta-1-glycoprotein 6)
- TPM2 (tropomyosin 2)
- COL18A1 (collagen type XVIII alpha 1 chain)
- ASF1B (anti-silencing function 1B histone chaperone)
- CEACAM5 (CEA cell adhesion molecule 5)
- TTK (TTK protein kinase)
- CENPF (centromere protein F)
- CCN2 (cellular communication network factor 2)
- FOSB (FosB proto-oncogene, AP-1 transcription factor subunit)
- KIF20A (kinesin family member 20A)
- CXCL1 (C-X-C motif chemokine ligand 1)
- PRC1 (protein regulator of cytokinesis 1)
- PSG9 (pregnancy specific beta-1-glycoprotein 9)
- RARRES1 (retinoic acid receptor responder 1)
- PSG1 (pregnancy specific beta-1-glycoprotein 1)
- H1-2 (H1.2 linker histone, cluster member)
- SLC2A14 (solute carrier family 2 member 14)
- COL4A1 (collagen type IV alpha 1 chain)
- MYH11 (myosin heavy chain 11)
- CEP55 (centrosomal protein 55)
- ENO2 (enolase 2)
- UBE2C (ubiquitin conjugating enzyme E2 C)
- CXCL3 (C-X-C motif chemokine ligand 3)
- CCL8 (C-C motif chemokine ligand 8)
- TROAP (trophinin associated protein)
- NUSAP1 (nucleolar and spindle associated protein 1)
- DENND2A (DENN domain containing 2A)
- CEACAM6 (CEA cell adhesion molecule 6)
- SERPINA3 (serpin family A member 3)
- CEACAM7 (CEA cell adhesion molecule 7)
- ATF3 (activating transcription factor 3)
- E2F2 (E2F transcription factor 2)
- S100A9 (S100 calcium binding protein A9)
- CAVIN1 (caveolae associated protein 1)
- CDC20 (cell division cycle 20)
- TUBB2B (tubulin beta 2B class IIb)
- FLNC (filamin C)
- PRICKLE1 (prickle planar cell polarity protein 1)
- CALD1 (caldesmon 1)
- TOP2A (DNA topoisomerase II alpha)
- PMP22 (peripheral myelin protein 22)
- CEACAM1 (CEA cell adhesion molecule 1)
- KIF2C (kinesin family member 2C)
- RENBP (renin binding protein)
- RBP1 (retinol binding protein 1)
- MTHFD2 (methylenetetrahydrofolate dehydrogenase (NADP+ dependent) 2, methenyltetrahydrofolate cyclohydrolase)
- TACC3 (transforming acidic coiled-coil containing protein 3)
- CRYAB (crystallin alpha B)
- UHRF1 (ubiquitin like with PHD and ring finger domains 1)
- CDT1 (chromatin licensing and DNA replication factor 1)
- CELSR3 (cadherin EGF LAG seven-pass G-type receptor 3)
- LDLR (low density lipoprotein receptor)
- SALL4 (spalt like transcription factor 4)
- S100A8 (S100 calcium binding protein A8)
- H2AC20 (H2A clustered histone 20)
- CDCA7 (cell division cycle associated 7)
- AURKB (aurora kinase B)
- MT2A (metallothionein 2A)
- RBPMS2 (RNA binding protein, mRNA processing factor 2)
- MMP9 (matrix metallopeptidase 9)
- PDGFRB (platelet derived growth factor receptor beta)
- CXCL2 (C-X-C motif chemokine ligand 2)
- PSG7 (pregnancy specific beta-1-glycoprotein 7)
- PGGHG (protein-glucosylgalactosylhydroxylysine glucosidase)
- TRIP13 (thyroid hormone receptor interactor 13)
- TK1 (thymidine kinase 1)
- CCNB2 (cyclin B2)
- CCNA2 (cyclin A2)
- CDCA5 (cell division cycle associated 5)
- CDC25B (cell division cycle 25B)
- POLQ (DNA polymerase theta)
- TUBB3 (tubulin beta 3 class III)
- DHCR24 (24-dehydrocholesterol reductase)
- THY1 (Thy-1 cell surface antigen)
- SELENOM (selenoprotein M)
- SERPINE2 (serpin family E member 2)
- SPRR1A (small proline rich protein 1A)
- CCN1 (cellular communication network factor 1)
- MESP1 (mesoderm posterior bHLH transcription factor 1)
- AEBP1 (AE binding protein 1)
- COL5A2 (collagen type V alpha 2 chain)
- PSG4 (pregnancy specific beta-1-glycoprotein 4)

Gene set: PMC6921227-mmc3.docx-1-Class1 DOWN
Study: PMC6921227
